Transcription factor: SP8 (Sp8 transcription factor)
Species: Homo sapiens
Database: ChEA3 tissue library, osteoblast
Content: genes co-expressed with the factor in samples of this tissue

Co-expressed genes (300):
TRIM71, IFITM5, LKAAEAR1, DPPA4, NDST3, S1PR4, XXYAC-YRM2136_A.2, ABC7-42391500H16.4, MAGEA9B, OR51E1, AC009506.2, STKLD1, AC018755.16, ZFAND1, ZNF771, PMAIP1, SUMO2P17, TPGS1, LMOD3, LCN12, PKIB, AC022153.1, RP11-83J16.1, PRLHR, SLC71A3P,
THA1P, PTCH2, FLYWCH2, LIPT2, MRPL30P1, ALKBH7, KRT8, MTRF1, COX19, CXCR2, ANTKMT, LAMP3, RPL35P5, RP11-734J24.1, KLRC3, SLC2A4, ENDOG, ZNF688, ZNF232, RPS7P10, PRORSD1P, KANK3, A1BG, INKA1, ARIH2OS,
ICAM4, NEURL2, TRAPPC6A, CTD-2349B8.1, SPAG16, AC245100.1, CHN1, RAC3, H2BC9, BFSP1, PEAK3, FTH1P19, RPL12P42, SATL1, CAMLG, RP1-296G17.3, OPRPN, CMC4, CTD-2026D20.3, RPL24P8, AC110615.1, RP11-597D13.7, C8orf44, RP11-648O15.1, FEZF2,
COMTD1, NUTM2F, GPM6A, PHOX2A, ZCCHC9, RP11-343H5.4, MED30, LINC02694, RP13-726E6.2, SAMD7, SMIM1, TMEM52, RP1-190J20.2, PLA2G2C, RGS9, DNAAF2, NICOL1, RP11-820K3.3, ST18, CLEC2A, SERF1A, CH17-260O16.1, REM2, FOXO1B, CYSRT1,
C1orf122, RPS2P46, C2orf78, ZFP42, PPP2R2D, SYCE1L, RPL26P19, RP11-108M9.5, RP11-1016B18.1, METTL23, C22orf39, ZNF524, HHATL, FGFBP3, ARHGDIG, MLIP, FDX1, ULK4P1, SLCO1B1, SMIM8, RP11-727F15.14, PIGFP2, HESX1, BORCS7-ASMT, SSX2,
MYT1, RAB44, RP11-106D4.3, EID2B, H3C8, AC090498.1, GEMIN2, NDUFAF8, CH17-124M20.1, SH2D6, C6orf52, H1-3, RP5-864K19.6, ITGA2B, TCN1, RP11-641C17.4, SERPINB10, CLDND2, RHOH, RP11-83M16.1, ATF4P3, RPL23AP36, VENTXP4, RP11-241F15.1, AC004022.8,
CALML4, FBXL15, CDRT15L2, OR4F15, PTPMT1, CACNA2D4, TRIM43B, OXLD1, RP11-345F18.1, YIPF4, LRRC26, TRPM6, CFAP141, RNF19BPY, NKX2-5, RP11-98P2.1, RP11-358D17.1, INSM2, TMSB15B, XPA, SIGLEC22P, C19orf81, FAM184A, MPLKIP, CTB-25J19.1,
GSTA9P, MTCYBP29, GUCA2B, ETNPPL, RPL32P29, RP11-1223D19.1, RP11-603J24.7, IGHV1-3, CALY, HMX2, TUBB8P4, RP11-247I13.6, RP11-496B10.1, TRAJ16, RPS23P6, RP11-580P21.1, ZNF965P, OR7E145P, TMPRSS11E, MTCO3P20, OR51A8P, BBIP1, RP11-759A9.2, RP11-452G18.2, TEX47,
OR5M13P, GSG1L2, PRSS29P, TRAJ42, CTD-2396E7.7, LL22NC03-88E1.17, OSBPL9P4, OR7A15P, RAB28P1, ANAPC10, PKP4P1, ADAM2, RP11-158I3.1, UBE2WP1, PRAP1, IGLV2-23, FRG2IP, OR4C7P, RP11-3K16.1, RP11-639F1.2, SYCE3, MARK2P5, MTCO2P31, CYP4F44P, RP11-515C16.1,
UGT2B28, GOLGA5P1, RP11-630H24.3, SOX14, AC138623.1, AF228730.5, BCRP6, DHFRP2, DUXAP3, RP11-104D21.2, RP11-191L9.5, RP11-399L7.3, RP11-463J7.3, RP11-488I4.2, RP11-507F16.1, RPSAP65, TRAPPC2P7, TRBV7-7, AC009892.2, AC079907.1, KRT18P43, RBMY1F, RP11-10F11.3, RP11-393B14.2, RP11-812E19.13,
ELOCP12, ELOCP6, VN1R65P, CTB-49A3.1, FLT1P1, HMGN2P22, LOC401913, MED13P1, MTND1P17, OR4A21P, RHAG, RP11-12N13.2, RP11-368M16.8, RP11-424I3.1, RPL12P5, UGT2B27P, H4C15, CRYBA1, IGLV6-57, OR1E3, RP11-693I21.1, RPL19P18, OR1D3P, FAM30B, AC009541.1,
DYNLT2B, AC004967.7, RP11-321E2.8, RP11-321E2.9, RBMY1J, OR4C48P, OR4A5, RP11-427E4.1, CETN1, OR6C64P, RP1-101K10.4, RP11-134L4.2, GU182352.1, RP11-583F24.3, HBQ1, BCL9P1, RP11-107P7.6, RP11-169D4.3, LSM1, GKAP1, RP11-404F10.5, RPS3AP47, RP11-690D19.1, AC006326.3, WNT10A
